# isre

Organism: Homo sapiens
Source: Harmonizome dataset GeneRIF Biological Term Annotations
Set type: biological term
Association: gene-biological term associations from literature-supported statements describing functions of genes
Measurement: association by literature curation

Genes (20):
STAT1 TLR3 EIF2AK2 TICAM1 IFNB1 IFIT3 TLR4 SMAD7 XAF1 SIKE1 IRF1 NFKB1 IFNA1 PIAS4 IRF3 CASP8 CXCL10 STAT2 PDCD1 GBP1
